GO term: manganese ion homeostasis
Species: Caenorhabditis elegans
Database: Gene Ontology annotations
Description: Any process involved in the maintenance of an internal steady state of manganese ions within an organism or cell.
Identifier: GO:0055071
Parent terms: is a monoatomic cation homeostasis; is a inorganic ion homeostasis
Child terms with annotated genes: intracellular manganese ion homeostasis (3)
Aspect: biological process
Evidence codes: IMP mutant phenotype

Genes annotated directly (3):
- smf-1 (NRAMP-like transporter smf-1): involved in, IMP PMID:19924247
- smf-2 (NRAMP-like transporter smf-2): involved in, IMP PMID:19924247
- smf-3 (NRAMP-like transporter smf-3): involved in, IMP PMID:19924247
